Organism: Homo sapiens
Source: Enrichr library DisGeNET
Set type: genes associated with a disease
Resource: https://www.disgenet.org

Genes (19):
- FMR1-IT1 (FMR1 intronic transcript 1)
- VCX (variable charge X-linked)
- CA2 (carbonic anhydrase 2)
- GSC (goosecoid homeobox)
- MECP2 (methyl-CpG binding protein 2)
- FMR1 (fragile X messenger ribonucleoprotein 1)
- SMS (spermine synthase)
- AQP7 (aquaporin 7)
- HRAS (HRas proto-oncogene, GTPase)
- SPG11 (SPG11 vesicle trafficking associated, spatacsin)
- CHL1 (cell adhesion molecule L1 like)
- BLTP1 (bridge-like lipid transfer protein family member 1)
- AFF2 (ALF transcription elongation factor 2)
- CHRD (chordin)
- CNNM2 (cyclin and CBS domain divalent metal cation transport mediator 2)
- GBA2 (glucosylceramidase beta 2)
- DYRK1A (dual specificity tyrosine phosphorylation regulated kinase 1A)
- ZFYVE26 (zinc finger FYVE-type containing 26)
- PAK3 (p21 (RAC1) activated kinase 3)

Gene set: Mental handicap
